negative regulation of protection from non-homologous end joining at telomere
Rattus norvegicus, Gene Ontology annotations

Any process that stops, prevents or reduces the frequency, rate or extent of protection from non-homologous end joining at telomere.

Identifier: GO:1905765
Synonyms: down regulation of protection from NHEJ-mediated telomere fusion; down regulation of protection from non-homologous end joining at telomere; down-regulation of protection from NHEJ-mediated telomere fusion; down-regulation of protection from non-homologous end joining at telomere; downregulation of protection from NHEJ-mediated telomere fusion; downregulation of protection from non-homologous end joining at telomere
Parent terms: is a negative regulation of telomere capping; is a negative regulation of telomere maintenance in response to DNA damage; is a regulation of protection from non-homologous end joining at telomere
Regulates: negatively regulates protection from non-homologous end joining at telomere
Aspect: biological process
Evidence codes: ISO sequence orthology

Genes annotated directly: involved in, ISO (4):
- Ercc1 (ERCC excision repair 1, endonuclease non-catalytic subunit)
- Ercc4 (ERCC excision repair 4, endonuclease catalytic subunit)
- Xrcc1 (X-ray repair cross complementing 1)
- Xrcc4 (X-ray repair cross complementing 4)
